Organism: Homo sapiens
Source: Harmonizome dataset Reactome Pathways 2024
Set type: pathway
Association: protein-pathway associations from curated pathways
Measurement: association by literature curation

Genes (9):
ABCA3 CSF2RA CSF2RB SFTPA1 SFTPA2 SFTPB SFTPC SFTPD SLC34A2

Set: Diseases associated with surfactant metabolism
Link: https://reactome.org/PathwayBrowser/#/R-HSA-5687613
